# regulation of lymphocyte chemotaxis

Organism: Mus musculus
Source: Gene Ontology annotations
Aspect: biological process
Evidence codes: IMP mutant phenotype

Any process that modulates the frequency, rate or extent of lymphocyte chemotaxis.

Genes annotated directly (1):
- Slc8b1 (solute carrier family 8 (sodium/lithium/calcium exchanger), member B1): involved in, IMP PMID:27328625

Further genes annotated to more specific terms (25):
- Adam10 (a disintegrin and metallopeptidase domain 10)
- Adam17 (a disintegrin and metallopeptidase domain 17)
- Ccl2 (C-C motif chemokine ligand 2)
- Ccl21a (C-C motif chemokine ligand 21 (serine))
- Ccl27a (C-C motif chemokine ligand 27A)
- Ccl3 (C-C motif chemokine ligand 3)
- Ccl5 (C-C motif chemokine ligand 5)
- Ccl7 (C-C motif chemokine ligand 7)
- Ccr2 (C-C motif chemokine receptor 2)
- Ccr7 (C-C motif chemokine receptor 7)
- Cxcl10 (C-X-C motif chemokine ligand 10)
- Cxcl13 (C-X-C motif chemokine ligand 13)
- Cxcl14 (C-X-C motif chemokine ligand 14)
- Il4 (interleukin 4)
- Klrk1 (killer cell lectin-like receptor subfamily K, member 1)
- Nedd9 (neural precursor cell expressed, developmentally down-regulated gene 9)
- Oxsr1 (oxidative-stress responsive 1)
- Padi2 (peptidyl arginine deiminase, type II)
- Ptk2b (PTK2 protein tyrosine kinase 2 beta)
- Stk39 (serine/threonine kinase 39)
- Tmem102 (transmembrane protein 102)
- Tnfsf14 (tumor necrosis factor (ligand) superfamily, member 14)
- Wnk1 (WNK lysine deficient protein kinase 1)
- Wnt5a (WNT family member 5A)
- Xcl1 (chemokine (C motif) ligand 1)

Identifier: GO:1901623
Parent terms: is a regulation of leukocyte chemotaxis; is a regulation of lymphocyte migration
Regulates: regulates lymphocyte chemotaxis
Child terms with annotated genes: regulation of T cell chemotaxis (16); positive regulation of lymphocyte chemotaxis (21); negative regulation of lymphocyte chemotaxis (3); regulation of natural killer cell chemotaxis (7); regulation of B cell chemotaxis (3)
